# nonconvulsive seizures

Organism: Mus musculus
Source: Mouse Genome Informatics, Mammalian Phenotype annotations of single-gene genotypes

seizures without uncontrolled motor activity, but with impairment of consciousness

Genes whose perturbation gives this phenotype (7):
- Ap3m2 (adaptor-related protein complex 3, mu 2 subunit): Ap3m2<tm1Ohno>/Ap3m2<tm1Ohno> PMID:15492041
- Kcnh3 (potassium voltage-gated channel, subfamily H (eag-related), member 3): Kcnh3<tm1.2Tije>/Kcnh3<tm1.2Tije> PMID:20676103
- Otx1 (orthodenticle homeobox 1): Otx1<tm1Asim>/Otx1<tm1Asim> PMID:8841200
- Sox2 (SRY (sex determining region Y)-box 2): Sox2<tm2Skn>/Sox2<tm3Skn> PMID:15240551
- Kcnmb4 (potassium large conductance calcium-activated channel, subfamily M, beta member 4): Kcnmb4<tm1Rwa>/Kcnmb4<tm1Rwa> PMID:16261134
- Slc17a8 (solute carrier family 17 (sodium-dependent inorganic phosphate cotransporter), member 8): Slc17a8<tm1Edw>/Slc17a8<tm1Edw> PMID:18215623
- Elavl3 (ELAV like RNA binding protein 3): Elavl3<tm1.1Rbd>/Elavl3<tm1.1Rbd> PMID:22998874

Further genes annotated to more specific terms (33):
- Adra2a (adrenergic receptor, alpha 2a)
- Aldh5a1 (aldhehyde dehydrogenase family 5, subfamily A1)
- Ap3d1 (adaptor-related protein complex 3, delta 1 subunit)
- Arx (aristaless related homeobox)
- Atp1a3 (ATPase, Na+/K+ transporting, alpha 3 polypeptide)
- C1qa (complement component 1, q subcomponent, alpha polypeptide)
- Cacna1a (calcium channel, voltage-dependent, P/Q type, alpha 1A subunit)
- Cacna1g (calcium channel, voltage-dependent, T type, alpha 1G subunit)
- Cacna2d2 (calcium channel, voltage-dependent, alpha 2/delta subunit 2)
- Cacng2 (calcium channel, voltage-dependent, gamma subunit 2)
- Celf4 (CUGBP, Elav-like family member 4)
- Gabbr1 (gamma-aminobutyric acid type B receptor subunit 1)
- Gabra1 (gamma-aminobutyric acid type A receptor subunit alpha 1)
- Gabrd (gamma-aminobutyric acid (GABA) A receptor, subunit delta)
- Gabrg2 (gamma-aminobutyric acid type A receptor, subunit gamma 2)
- Gnao1 (guanine nucleotide binding protein, alpha O)
- Gnb1 (guanine nucleotide binding protein (G protein), beta 1)
- Gria4 (glutamate receptor, ionotropic, AMPA4 (alpha 4))
- Hcn2 (hyperpolarization-activated, cyclic nucleotide-gated K+ 2)
- Hdac4 (histone deacetylase 4)
- Kdm1a (lysine (K)-specific demethylase 1A)
- Lgi1 (leucine-rich repeat LGI family, member 1)
- Lhx6 (LIM homeobox protein 6)
- Mbp (myelin basic protein)
- Nhlrc1 (NHL repeat containing 1)
- Otud7a (OTU domain containing 7A)
- Scn1a (sodium channel, voltage-gated, type I, alpha)
- Scn8a (sodium channel, voltage-gated, type VIII, alpha)
- Slc10a4 (solute carrier family 10 (sodium/bile acid cotransporter family), member 4)
- Slc9a1 (solute carrier family 9 (sodium/hydrogen exchanger), member 1)
- Sult4a1 (sulfotransferase family 4A, member 1)
- Tef (thyrotroph embryonic factor)
- Ube3a (ubiquitin protein ligase E3A)

Identifier: MP:0000948
Synonyms: Nonconvulsive
Parent terms: is a seizures
Child terms with annotated genes: absence seizures (35)
